LINC02243
Homo sapiens, Enrichr library lncHUB lncRNA Co-Expression

Set type: genes whose expression correlates most with the named gene across public RNA-seq samples
Resource: https://amp.pharm.mssm.edu/lnchub/

Genes (100):
ABCD1, AKR1B1, AMHR2, ANKDD1A, AP2A1, ASB4, ASH2L, BABAM2, BCO2, BIRC7, CCDC69, CCN5, CDCP2, CIMIP2B, CMKLR2, COQ10A, CSDC2, CTNNAL1, CTSA, CYB5B, CYP11A1, CYP11B1, CYP11B2, CYP17A1, CYP21A2,
DAND5, EDA, FAM43B, FDX1, FDXR, FLYWCH2, FOXO4, GBGT1, GNB3, GRAMD1B, GRPEL1, GSDME, GSTA3, HMGCR, HSD3B2, HSPA9, HTR2C, IGFL4, ING2, JAZF1, KCNA4, KCNK3, KLHDC8B, KLHL4, LDLR,
LILRB5, LONP1, MAMSTR, MAP3K15, MCOLN1, MGARP, MOSPD1, MSMO1, NCBP2L, NDUFC1, NPTX2, NR0B1, NR5A1, NRN1L, NSDHL, PEG3, PELO, PLBD2, PRKACA, RAB9A, RAET1E, REXO1, RNASE11, RTL8B, SCARB1,
SERPINA5, SGSH, SLC10A3, SLC13A4, SLC41A3, SLC61A1, SLC8B1, SMIM10L2A, SMIM10L2B, SOAT1, SRRM3, STAR, SULT2A1, TAFA4, TCEAL9, TOMM34, TSPAN12, TSR2, UBE2B, USB1, USH1G, VSIG10L, WHRN, XKR3, ZNF275
